annulate lamellae
Bos taurus, Gene Ontology annotations

Stacks of endoplasmic reticulum (ER) membranes containing a high density of nuclear pores, thought to form from excess nuclear membrane components, that have been described in a number of different cells. Annulate lamellar membranes are continuous with and embedded within the ER.

Identifier: GO:0005642
Parent terms: is a membrane; part of nuclear outer membrane-endoplasmic reticulum membrane network
Aspect: cellular component
Evidence codes: IEA electronic annotation; ISS sequence or structural similarity

Genes annotated directly (3):
- BICD2 (BICD cargo adaptor 2): located in, IEA
- RANBP2 (RAN binding protein 2): located in, IEA; ISS
- XPO1 (exportin 1): located in, IEA
